# SCML2

Organism: Homo sapiens
Source: miEAA, miRTarBase mature

microRNAs (80):
- hsa-miR-6516-5p
- hsa-miR-3680-3p
- hsa-miR-4280
- hsa-miR-4694-3p
- hsa-miR-30a-5p
- hsa-miR-1238-3p
- hsa-miR-4284
- hsa-miR-379-3p
- hsa-miR-4517
- hsa-miR-548e-3p
- hsa-miR-522-3p
- hsa-miR-3169
- hsa-miR-30d-5p
- hsa-miR-30b-5p
- hsa-miR-520g-3p
- hsa-miR-676-5p
- hsa-miR-548a-3p
- hsa-miR-423-3p
- hsa-miR-548ar-3p
- hsa-miR-450b-5p
- hsa-miR-544b
- hsa-miR-1321
- hsa-miR-4441
- hsa-miR-3922-5p
- hsa-miR-148a-5p
- hsa-miR-338-3p
- hsa-miR-381-5p
- hsa-miR-6515-3p
- hsa-miR-30e-5p
- hsa-miR-377-5p
- hsa-miR-4751
- hsa-miR-769-5p
- hsa-miR-331-3p
- hsa-miR-4495
- hsa-miR-3924
- hsa-miR-3622b-3p
- hsa-miR-6881-3p
- hsa-miR-3973
- hsa-miR-5004-5p
- hsa-miR-3622a-3p
- hsa-miR-7977
- hsa-miR-3163
- hsa-miR-6086
- hsa-miR-6754-5p
- hsa-miR-340-5p
- hsa-miR-4756-5p
- hsa-miR-92a-3p
- hsa-miR-4537
- hsa-miR-589-3p
- hsa-miR-670-3p
- hsa-miR-570-3p
- hsa-miR-877-3p
- hsa-miR-557
- hsa-miR-889-3p
- hsa-miR-548f-3p
- hsa-miR-30c-5p
- hsa-miR-4477a
- hsa-miR-4310
- hsa-miR-224-3p
- hsa-miR-548g-3p
- hsa-miR-455-3p
- hsa-miR-607
- hsa-miR-6753-5p
- hsa-miR-520h
- hsa-miR-7113-5p
- hsa-let-7b-5p
- hsa-miR-411-3p
- hsa-miR-7111-3p
- hsa-miR-1224-5p
- hsa-miR-6780a-3p
- hsa-miR-7157-5p
- hsa-miR-6499-3p
- hsa-miR-507
- hsa-miR-24-3p
- hsa-miR-4739
- hsa-miR-548az-3p
- hsa-miR-4708-3p
- hsa-miR-3168
- hsa-miR-380-3p
- hsa-miR-4270
